# primary coenzyme Q10 deficiency 8

Organism: Homo sapiens
Source: Rat Genome Database disease ontology annotations
Evidence codes: IAGP association of genotype and phenotype

A primary coenzyme Q10 deficiency that has material basis in an autosomal recessive mutation of the COQ7 gene on chromosome 16p12.3.

Genes annotated directly (1):
- COQ7 (coenzyme Q7, hydroxylase): IAGP from ClinVar; IAGP from OMIM; IAGP from ClinVar PMID:25741868; 1 more

Identifier: DOID:0070245
Synonyms: coenzyme Q10 deficiency-8; COQ10D8
Parent terms: is a coenzyme Q10 deficiency disease
